# Extracellular matrix

Organism: Homo sapiens
Source: Enrichr library Jensen COMPARTMENTS
Set type: proteins located in a subcellular compartment
Resource: http://compartments.jensenlab.org/

Genes (488):
GPC1, MFAP4, GPC6, COL11A1, LUM, CCN4, GLG1, FLNB, MMP28, ABI3BP, SOST, THBS4, COL7A1, IL33R, TOMM20, COL5A1, TECTA, MMP25, ADAMTS12, H4C5, UCMA, PRELP, COL6A3, HNRNPU, AGRN,
LAMC3, RPS4X, TNC, COL6A6, DPT, COL4A6, HAPLN1, CFL1, FLRT1, LTBP4, MATN3, OMD, SLIT3, DDX5, TIMP2, SOD3, PDGFB, RBP3, TIMP3, LAMA3, ASPN, RAC1, ADAMTS18, DYNC1H1, NTN1,
SPOCK2, H4C12, PHOSPHO1, VTN, SERPINE2, HMCN1, ADAMTS20, ADAMTS14, SOD1, CNMD, HAPLN3, NYX, RAN, VWF, RELN, PI3, SSC5D, FGF1, PKM, MEPE, IMPG2, ACTG1, WNT8B, CILP2, TECTB,
HSPA8, ADAMTS19, DST, CRTAP, NPNT, ENAM, RPS25, KAZALD1, ADAMTSL1, WNT7B, EMILIN2, CANX, LAMC2, ANOS1, GAPDH, MEGF9, TUBB4B, HSPD1, OGN, LMNA, ADAMTSL2, VEGFA, FBLN2, LEFTY2, POSTN,
ECM2, MMP3, BMP1, COL17A1, EEF2, WNT7A, MAMDC2, MMP7, AMBN, FREM1, OTOA, GPC3, SFTPA1, COL2A1, BMP4, TINAGL1, CSTA, DMP1, LTBP3, ADAMTSL5, CHL1, COL14A1, FKBP1A, MMRN1, COL9A1,
POMZP3, MATN2, SPOCK3, PTPRZ1, PRKDC, GANAB, WNT10A, FBLN1, COL22A1, ADAMTS15, RPL22, SLC25A6, ADAMTS5, MATN1, COL9A2, COL5A3, TNN, AMELY, WNT1, COL8A1, CRISP3, COL19A1, WNT16, HSP90AA1, MMP2,
THSD4, SMOC1, SBSN, ADAMTSL3, HAPLN2, SPARC, EPYC, GLDN, VWA1, WNT5B, CHAD, MMRN2, CCT6A, LAMB2, HADHA, ATP5PO, WNT6, PODN, MUC5AC, ADAMTS8, H4C6, LAMA4, RPS10, EMID1, VIT,
CALR, EDIL3, SFRP1, CILP, HSPG2, HNRNPM, ADAMTS10, HSD17B12, CASP14, RPS14, F3, EFEMP2, EMILIN1, WNT3, RAB8A, CCN2, GPC5, RPS19, LAMA1, COL4A1, IMPG1, HSPB1, CRISPLD2, SFPQ, VIM,
MMP26, HTRA1, ZP3, SPARCL1, PRDX1, SLC1A3, FREM2, KRT1, BCAN, PXDN, P3H1, ZP1, SFTPA2, FRAS1, ELN, WNT4, FBLN7, FN1, RPL27, GPC4, EGFL7, ATP5F1B, TGFB1, RPTN, CRTAC1,
RPL9, HSPA5, COL4A3, SERAC1, WNT9A, ACAN, FBLN5, FMOD, RARRES2, RPL30, MYH9, SLIT2, COCH, SFRP2, SMOC2, FGF9, B4GALT7, MYOC, MMP15, RPS15A, ALPL, EIF4A1, CD248, RPL35A, ADAMTS13,
CCN5, LAMA5, COL24A1, RPS20, TFIP11, MMP14, LOXL1, SERPINA1, SLIT1, CTHRC1, VWA2, SNCA, FLRT2, TNR, GFOD2, ADAMTS1, LGALS1, ODAM, RPS16, H4C8, MGP, CCT2, CCN3, DSG1, TGM2,
SPON2, CKAP4, LAMB4, FGFBP3, FBN2, DGCR6, AMTN, FBN1, ENTPD2, LAMA2, H4C3, ADAMTS17, MMP13, TGFBI, COL18A1, LAMB3, ADAMTS4, CHI3L1, RPS11, H4C15, PRSS36, THBS2, FLRT3, PTN, ATP5F1A,
H4C13, CLEC14A, ADAMTS3, HAPLN4, ITGA6, H4C1, ADAMTS2, RELL2, LAMB1, NES, FLNA, WNT8A, TFF3, HPSE, CD151, THBS1, NDNF, PAPLN, COL27A1, PCSK6, EFTUD2, SBSPON, TUBB, MMP11, COMP,
MFAP5, P4HB, CST3, MMP8, COLQ, CD93, WNT5A, RPS7, OLFML2A, WNT11, H4C4, MMP17, WNT2, GPC2, C6orf15, HSPA9, ANGPTL4, WNT2B, MUC4, COL21A1, COL12A1, SLC25A5, COL4A4, APLP1, COL3A1,
SPOCK1, NCAN, DCD, IBSP, TFPI2, MMP20, MMP10, ANG, COL16A1, SERPINF1, EGFL6, PFKP, LOXL2, RPL11, CCN6, LPL, SMC3, RPS18, MFAP2, ZP2, CPZ, TGFBR3, COL6A1, MFAP1, ACHE,
ADAMTS9, TGFB2, ERBIN, S100A9, DCN, BGN, ZP4, EGFLAM, CPA6, COL6A5, SPN, TGM4, RTBDN, EFEMP1, CCDC80, RPS17, H4C11, ADAMTSL4, LAMC1, DLG1, DSP, MMP27, DSPP, VWC2, LTBP2,
COL10A1, MMP19, ANXA2, CHADL, COL8A2, COL1A1, VCAN, ADAMTS16, AHSG, COL6A2, TIMP4, CCBE1, COL4A2, AMELX, DAG1, CCN1, COL9A3, KERA, BMP7, RPS5, WNT10B, CASK, EMILIN3, MMP1, JUP,
NID2, ZG16, LGALS3BP, TNXB, WNT9B, COL15A1, WNT3A, RPL23, MMP16, TNFRSF11B, PLEC, SFTPD, ILK, LTBP1, CLTC, MYL6, HMCN2, FREM3, RPS13, HPSE2, LAD1, NDP, CLU, OPTC, MMP23B,
RPN1, ADAMTS6, NTN4, ADAMTS7, H4C16, TIMP1, GPLD1, TINAG, MMP21, COL4A5, H4C9, COL1A2, PODNL1, LOX, FBN3, ECM1, H4C2, NID1, EFNA5, HNRNPK, RPL12, ARF4, RPS3, MMP9, PLSCR1,
P3H2, COL5A2, RPS3A, HSP90B1, H4C14, SHH, MMP24, COL28A1, NTN3, TGFB3, USH2A, SERPINE1, APOE
